colorectal cancer cell
Homo sapiens, Harmonizome dataset TISSUES Text-mining Tissue Protein Expression Evidence Scores

Set type: tissue
Association: protein-tissue associations from automated text-mining of biomedical literature
Measurement: association by text-mining

Genes (1642):
TP53 NRAS KRAS HRAS CDH1 AKT1 MFAP3 CCND1 CASP3 BIRC5 BAX KLHL11 CDKN1A HNF4A PTGS2 MLH1 CA7 EGFR BCL2L1 APC CTNNB1 EPCAM DNMT1 LGR5 MMP9
PROM1 ANXA5 TNFSF10 ATF3 MACC1 TYMS MMP2 MTOR STAT3 HDAC9 BBC3 MSH2 TCF7L2 BCL2L15 MMP7 H2AX PIK3CA CASP8 CD44 BCL9L CASP9 XIAP KRT20 SRC PTEN
KDM4B GDF15 MIR221 DNMT3B VEGFA MET MDM2 CDH22 TNIK CCNB1 PARP1 ZEB1 CHEK1 SMAD4 IGF1R RAC3 CYP2W1 PPARG RAC1 RPS6KA4 ATM ABI1 CEACAM5 BCL2L11 CDKN2A
PMS2 AXIN2 KLF4 CEP55 TOP1 TRAPPC4 CDK4 SFN FBXW7 TIAM1 ZNRF3 LASP1 TTC28 TAF12 JUN PAK1 PTTG1 PJA2 SERTAD2 MIR137 RFLNA PCNA ZG16B TYMP MORF4L2
FN1 PIK3R3 MYLK4 RPUSD2 HIF1A ERBB3 ZNF516 GAST BCL9 GCSH TCF7 TOM1L1 CEACAM6 CDC40 CDH17 DTX4 FASLG MIR21 CA9 CXCL12 TFAP4 HILPDA TGFB1 CORO2A DIABLO
CDC42 POU2AF3 MFAP3L AKR1B10 RAD54B DVL1 XRRA1 PSMD10 RGPD1 AK6 ADHFE1 RB1 CEACAM1 CDHR5 CDK2 BECN1 KIAA0753 ELAVL1 PTPRT SUSD6 SLFN11 AXIN1 AFAP1L1 COLCA1 POU2AF2
GPATCH2 HGF ADRM1 DCHS2 MCRS1 DNTT PMPCB VANGL1 IGF2BP1 FMNL2 IL24 PRKACG TRIM41 HADHA PLS3 BIRC2 CXCR4 EIF2AK3 ZHX2 SAMD14 BCL2 HDAC1 TNFRSF10B SENP2 AFAP1L2
GSK3B ST14 PHLPP2 DPYD CD24 MIR133B CDX2 RFFL JAG1 PLK1 BRD8 PRAG1 ERBB2 VMP1 HGFAC HPGD OLFM4 MIR145 MSH3 LOX SYMPK NOTCH1 HMGB1 DPY19L1 CALCOCO2
PYGO2 TGFBR2 SATB1 GATA6 KDM3A APOL6 FLT1 SAPCD2 EPHB2 ZNF304 CLDN7 CHD5 VEGFC GABRE DAP RNF34 REG4 STK31 NEDD9 NBPF10 SART3 PTPN12 SOX2 SMAD2 WNT3A
DACH1 GADD45A PPARD ARHGDIB NR4A2 NUAK1 H3-7 MAPK8 MELK H3-3B H3-3A ARL5A MSH6 PRRX1 PHLPP1 ARHGEF4 PPM1D NANOG CDX1 MIR222 KISS1 KDM1A MAPK3 UHRF1 PLAU
SMO FZD7 DKK4 CD82 TRRAP CDKN1B PXN SRPK1 STRADB RNF125 ETS1 PPP2R5E MAPK15 DSCC1 ACKR3 LGALS7 MRGBP SIPA1 AKT2 PTPRD CDK6 MRE11 BTBD3 DVL2 DKK1
LLGL2 EGR1 MTSS1 MTMR3 CCKBR VDR ESM1 PKN1 MAPK14 AAK1 STK33 ANKS1A YBX1 PINX1 MUC2 GINS2 CACYBP JAK2 OSGIN2 BIRC7 NDRG2 PAQR3 ABCB1 CSE1L ILK
SERPINI1 MIR26B FASN S100A4 SPINT1 MEX3C LEF1 ERCC1 CCL20 PYCR1 UBXN11 NOLC1 PRKDC BNIP3 PTPN11 EIF4EBP1 RPS6KB1 BAK1 SATB2 RUNX3 SFRP2 PRODH IGF1 LMTK3 MS4A8
C20orf144 BFAR PAGE5 PTP4A1 CAB39 MIR95 ST3GAL6 S100A10 PLSCR1 PRKN RPS27L ZXDC PLEKHG6 USP11 KRT18 KREMEN2 DIS3 CSK PLCG1 RAD51 CLDN1 KDM3B ATG5 PBK FAM120B
TFIP11 GPR34 IGFBP7 COX6B1 CATSPER3 TNS1 STC2 CDH12 GUCY2C CD55 CEP135 RAN CTNNBIP1 MUC1 ST6GAL1 MSI1 MAT2B SAT1 GLDN IGHV3-30 HSP90AA1 TNFRSF19 XRCC6 MYO18B CCNA2
SPATA13 PTGER4 ULBP3 ADAMTS15 TJP1 CREBBP ODC1 ICAM1 ADAM17 WIF1 PPARA UHRF2 BMI1 ABCC4 MIR19A HNRNPK CXCL14 YBX3 CXCR2 SEMA4F RELA EDA2R CDC25A MTDH FGFR2
PPP6R2 ST3GAL3 RND3 SYDE1 KIF18A APRT ANAPC4 CCNY PRDX2 CASP8AP2 GNA13 AKAP12 SPP1 UBA3 NUPR1 TNF SMAD3 EFNA3 MMP28 ANAPC5 KDM4C XCR1 CES2 MCC SKP2
SFRP1 TSPO PCCB CDH2 GPA33 DACT3 BRS3 NUCKS1 SRSF1 CSF2 KIF15 SIGLEC11 HSPA4 CCR6 ADAMTS18 ST13 TIMP1 MIR32 HLA-A CDK19 XAF1 E2F4 HIPK1 RANBP2 DDIT3
CHST15 MRPL13 MIR186 UCA1 KAT5 CTNNAL1 RASAL1 TSSK2 FSCN3 RNF123 ACTN4 FUT6 TRAP1 TFF3 ST3GAL1 MIR363 AMBRA1 ID2 FSCN2 UGT1A1 ITPKC OCLN MBL2 ONECUT2 MYEOV
PES1 CEACAM7 HDGF TESC AIM2 LMNA TDG KDR TBX1 IP6K2 CCDC6 EIF4A1 HDAC2 EIF5A2 CIZ1 RHAG MAPK4 SIRT7 CASP7 CCND3 MAGOH TFDP1 FRZB DICER1 SIAH1
TPBG NDUFA12 IL6 STUB1 CXCL8 ULBP2 HELZ ATF4 CTSB RAP1B DDX39A TNNI3 GLI1 ZNF703 PLD2 NRARP FZD1 DSC2 SIX1 BMX DCLK1 BAD UBE2V2 CCNB2 PSMA4
CDY2A BTG4 RECK PMS1 PCCA BAG3 MIR17 USP22 HPRT1 RNMT ATG7 FAAH RIC8A TOP3A MAGOHB RIPK1 PTP4A3 ZEB2 ST6GALNAC2 RALBP1 CTNND1 CHST10 MED19 MIR130B RHOB
APAF1 PGC RECQL5 MAEL FSCN1 ANXA10 HSP90B1 MUC20 RNF41 EDAR PDLIM4 DYNC2H1 TNS4 BRAF IL17C EIF3F ERAP2 HMGA1 ID1 DOK3 GATA5 IFNA1 HMGA2 DUS2 PSMA1
INSL6 UVRAG EPAS1 CIAPIN1 CPA5 IRX5 STAT1 PEBP4 ULK1 EP400 HELLS ADGRE5 SOD2 NAMPT NMNAT2 B4GALT3 DGKE TMSB4X B4GALT2 UGT1A6 ING2 DLL4 ASCC3 COPS5 ZFP36L2
SLC25A26 KDM5B PRKACB RASSF1 RNF43 BAG1 ELF3 TNFRSF1A NFKBIA FMNL1 API5 YES1 CLDN3 KIFC1 KLF5 PAK3 MIR210 SNX1 SOCS3 KEAP1 CDK1 GRP PTP4A2 ATG4B KLRK1
S100A5 PPP2R2A SI ABCG2 CYP3A4 ABCC3 NR1I2 IL1B SELE MUC5B DPP4 ALPG ALPP ALPL SYNE1 AIFM1 ABCC2 B3GAT2 CDC25C NQO1 SLC35A2 CYP1A1 CHPF ALPI CFTR
TF FURIN UPP1 PPIG MX1 UBE2Q1 NOX1 UBE2Q2 AHR GSTA2 GPLD1 GSTA1 SLC15A1 TFRC INS AURKB LCT MYC UGT1A9 ALB MGMT NPC1L1 TLR4 MRPS7 FADD
ABCC1 GSTA4 GSTP1 SLC22A1 GSTA3 CLDN4 PTPA UGT1A10 CBS SLCO2B1 BSG APOB CAV1 CAT PIGR B4GALNT2 AKR1B1 MUC4 HEPH MCRIP2 FTH1 UGT1A3 MUC3A SLC16A1 NR1I3
TLR5 MVP SLC11A2 FTL NR1H4 NTS SLC36A1 ING5 GLB1 HNF1A PTPN13 SLCO1B3 MGAT5 UGT1A8 UGT1A5 DEFB4A ENPP7 ZBTB10 NTSR1 IL2 CSN1S1 C19orf48P F2RL1 ENDOG LTF
SLC19A3 UGT1A7 FOS GPX2 RBP2 VIP SLC10A2 HDAC3 MS4A12 LPA SPINK1 IRF1 TERT HMGCR ANPEP CDCP1 SLCO6A1 ITGA2 DHFR CYP1A2 CXCL10 ACSL5 CRYZ SP1 NOXA1
PCSK7 MUC17 SLC2A2 ESR2 TFF2 JUP TLR2 STAT6 RGS19 MTTP FPGS TRPV6 PCSK6 MFGE8 APOA1 LPAR2 CYP24A1 SLC2A5 ITGB4 GAPDH AREG MYLK DECR1 RXRA TOLLIP
VCL MUC6 TOB1 LALBA UGT1A4 ALOX5 SLCO1B1 SLC2A1 NOD2 GPX1 MARVELD2 CD79A ABCA1 SLC26A3 FGF19 CYBRD1 KRT23 LEP GPX4 SLC46A1 DNAH8 SLC5A6 NHERF2 KHSRP RNGTT
HMOX1 TSPAN8 CERS6 ACTB IFNB1 F2 TTYH2 TAP1 IL4 IL22RA1 LRRC25 FUT3 SREBF2 IGF2 NHERF1 DUT MYLK3 THSD1 SESN1 ING3 APOA4 LY96 FEM1B CD86 DR1
IL1A UCK2 IGFBP2 C1GALT1 GPX5 HAS3 SLC40A1 LGALS3 CLIC1 MAP1LC3B TCN2 LRRC24 LGALS8 HNF1B PDCD4 M6PR FABP6 PCSK9 S100G GSTT2 CALM3 CALM2 IKBKB TNFRSF10D MIR22
CALM1 CHKA GSTT2B FABP2 CXADR ANG TNFRSF12A MUC12 SELENOS LGALS4 EZR HSPA9 ACTG1 C2orf68 MAPK9 SMUG1 FGF7 GRPR HDAC8 XPO1 MIR192 SSUH2 PHB2 SCARB1 NOS2
PLS1 TFF1 LTBR CBL GSTM2 FOLR1 STX3 TRMT9B IER5L HAMP ANAPC10 CEL TXNRD1 SLFN12 BIRC3 IFNGR1 TJP3 CCL2 SULT1A1 ESR1 SLC6A6 DCK SEBOX TJP2 NKD2
NR3C1 SLC9A3 NFE2L2 SLC39A4 NDUFC2 ATP7A YWHAE SLC19A2 RARB SULT1A4 AKR1C1 ENC1 KRT8 CYP1B1 APOC3 ATF2 MYO5B ITGA9 NFIB UCK1 UGT2B7 UCKL1 DYRK1B ABCC13 ITGB6
SLC30A5 SLCO1A2 ELANE RPL29 TXN PDCL2 SLC10A3 MMP10 STX1A CD320 LAP3 IGFBP6 UGT2B4 SELL TFB1M SOAT2 NFIA HK2 GPR35 GSTA5 SLC5A11 PAOX CYP2D7 CASP4 RBP1
IGFBP3 F3 DTX1 TNFRSF10A WEE1 SLC23A1 MAP4 ABCG8 CHFR CYP2D6 HPGDS NFIC NFIX CAMP PRDX5 ANXA2 STX2 CLDN8 CYP2C19 PRKAR2B CCNB1IP1 TK1 CBLIF ABCG5 SARS1
SLC60A2 CASR MYD88 MIR215 CDC25B IL13 CYP27B1 FBXO17 USF2 LGALS1 CTU1 SULT1C3 CYP2B6 FZD10 IL32 SULT1A3 SLC16A5 HINT1 NHERF4 CTSD SELP TFB2M AURKA F11R ACTA1
SLC39A1 IGFBP4 PDZK1 SLC30A1 SLC31A1 CRB3 POR SPN EEA1 CFLAR CASP2 HFE SST KCNN4 PSMC6 ADRA2A CYP2C9 CANX CASP6 FUT1 TLR3 SUMF2 HDAC11 SLC34A2 CD4
JUND LAMP1 FCGRT NOXO1 SLC1A5 MAN1A1 XBP1 ITGB1 CHST5 GAL3ST2 MEP1A GLI2 H4C3 H4C2 H4C1 H4C6 H4C5 H4C4 H4C12 H4C11 H4C9 H4C8 H4C15 H4C14 MGAM
H4C13 H4C16 TOX DLC1 LPAR5 CD58 GPR39 TPT1 IP6K3 PCBP4 SNAI1 DNAJB7 UMPS PITRM1 VCAM1 ASCL2 CARD17P GOT2 USF1 ST8SIA2 ING1 HNRNPM MMP1 SLCO3A1 SNAP23
FXYD3 MT1G HSPD1 ZDHHC9 PUF60 CTSS TMEM8B REPS1 STARD7 IFNA2 MX2 ARHGEF1 SMPD1 ST3GAL4 XAGE1B PLAAT2 FRAT1 ITGAL HPSE CGN MGAT3 TIMP2 PTPN1 CBR3 ENSA
DUOX1 ATP8B1 SERPINB1 PNLIP AKR1C4 HECA SLC26A6 STC1 AKR1C2 PRDX1 CLEC19A CLDN5 LPAR4 LGALS9 SYTL5 CP TGM2 TP53TG3 AQP3 SPHK1 TYRO3 EIF2S1 SLC6A4 CXCR1 EIF4E
ACE2 CDK7 HSD11B2 ODAD3 CES1 RNASET2 CXCL1 SP4 UPRT ZDHHC1 P2RY2 CREB1 CDC14B SLC52A3 CTNNA1 PRF1 RPTOR SLC25A16 MAP7 SREBF1 CDK15 AMD1 SLC27A4 FHL2 MARVELD3
MAP3K21 SULT1C2 BNIP3L SLC15A4 SLC30A4 TRPV5 FGF2 NFKBIE TLR9 NDUFA13 GSR PGLYRP3 LTB4R NUCLEOLIN ITGB8 HBA1 CAPZA1 HSD17B6 DGCR8 LIN28B EIF3B RFC5 RETNLB LAMP2 GTSE1
WNT5A SMS GART ARL3 E2F3 SNCG ITGA6 HBA2 TM7SF3 UFD1 SAP30BP TCN1 PI3 STXBP2 GUSB FAM161B FOLR2 GUK1 EEF1A1 SULT1A2 BCKDHB ITGB7 ADAM19 RNH1 CHRDL1
APOA2 HPD KLK14 SDCBP2 TOP2B CALB2 NMT1 ACE ARSH ABCB4 SPANXB1 NKD1 LMNB1 GIPC2 SLC43A2 LAMB2 HHIP NCAM1 BUB1B RNASEH2A ACTN1 TPGS2 RAB8A POF1B TGFB2
NPR1 TAGLN GLS MT2A MAP2 ROCK1 NANOS1 RAB22A GCG SIRT1 ATR CD226 ITGAV HGS FAM133A FRMPD2 ELMO3 IGF2R SLC5A1 RNF26 PYGB DUOX2 ATG16L1 HSPA1A PYGL
PTK2 PAK4 BBS9 PTHLH CSGALNACT1 MST1 PYGM ADSL CHI3L1 SDC2 ABCG1 ANGPTL4 SCNN1A ATP2C1 HBEGF MAP3K20 MIR27B IMP3 CNR1 LYZ TNFRSF6B PATJ STON1 SELENOH MLKL
UBN1 PLG ABCC5 WNT1 SULT2A1 DNAJB8 HDAC4 CDK2AP1 TNFRSF9 FUT2 IPCEF1 ABCB11 UBE2H SUFU FHIT RAB6A DEFB1 GLS2 ADA SEC23IP UGT2B15 NOTO GCLC CILK1 DHDH
RGCC RIPK3 GATA4 TNC NR0B2 CEMIP POLI PGM1 CENPF EPHA1 GPR162 SLC16A4 PPP2CA EPHB4 CPA1 SLC22A8 RFC3 IFNG BIK ADCY2 TMPRSS4 CLPP CASK OSBPL1A SLC52A1
YPEL3 GAA TKT RFC4 NDRG1 ZNF148 PLA2G1B CYP2C8 H3-4 CADM1 CCK SORT1 SDF4 SENP1 DEFA6 RAB2B IFT38 MAPT SLC6A1 PSMA5 HMX2 APOBEC1 CA4 IL15 ATP2A3
C3 ST6GALNAC1 TEX2 THBS1 IQGAP1 SLC22A3 HSF1 CYP26A1 RNASE1 PON2 SCNN1G SPINK4 IRAK2 LDLR TMPRSS15 ONECUT1 MSN RAC2 ACO1 CALB1 P2RY4 ERN2 SLC29A1 NEK2 SLC13A2
TCF12 PTGDR WNT2B OMG MIR214 MYO9A FAM13A UGT2A3 AKR1C3 ERVW-1 TUBA1A TRAK1 B2M ATIC COL18A1 NOCT DSG2 USP5 CDC20 OGT JAK1 PPP1R1C PPP1R15A APOE CTPS2
FGFR4 CLDN2 ITGA5 SDHAF2 UGCG ABCA2 TRIB3 MPP3 FOXM1 MAP2K4 DKK3 PKM CCNG2 MYO6 RDX PRIMA1 GPR132 LTA4H MAP3K1 RTEL1 GAL3ST4 BEST4 GAL3ST3 INSR KRT19
VSIR HSPA8 NUBP1 NSL1 PTK6 REL GRK5 MIR31 CHMP2A FGF18 GML ETV4 MYBL2 FLOT1 DEAF1 CTHRC1 CCNE1 CD46 ROCK1P1 SCGB1D1 RAB25 SUMO1 KIF11 CD80 IL10
EPHA2 LMO7 ZBTB7A CD63 TKTL1 AGFG1 GRB2 KHK ABCA10 MTO1 MARCKSL1 NPR2 STK3 PA2G4 GLI3 ZFYVE9 PPP1R12A GSTM5 MEX3D TP73 FGF1 KDM4D TNFRSF1B ABCA9 BRCA1
RHOBTB1 SLC6A14 SNX18 FUBP1 GALNT1 ITGA1 PON3 P4HB SLC15A2 CTRL SGK1 PDGFRL CLEC4G PYY B4GALNT3 FGFR3 HEMGN GZMB RELB LCP1 PTGES KIF23 STK26 PTGS1 GAGE12G
NEK8 RALY ABCA6 CDKN2B MIER1 FCGR3A POLR3D RBCK1 AGO2 TYR LDHA HLA-B CD34 MYL12A RHOA ABCA5 CYTH2 ENO1 CD59 ATF6 GINS4 S100P EEF2 BARD1 SEPTIN1
PSMD4 MAP2K1 PRNP DDR1 DNAJC10 CUX1 ALDH1A1 AKT3 RARS2 SASH1 HSP90AB1 SDC1 SH3PXD2A HNMT KLK6 MEPE RRM2 RFC1 BOC FCGR1A FOXO4 SLC9A1 EXTL3 RIN1 ABCA8
VANGL2 TIPIN LRRC3B HAS2 C1GALT1C1 CEACAM8 PATZ1 TRADD ERCC3 PIK3CG NCF4 CPSF6 ALDH4A1 CALD1 RGS11 SLC39A14 HLA-C CREB3L4 VAV1 TCFL5 ARVCF GLRX3 OXA1L EPS8 ZBTB16
TCF4 B4GALT1 SCIN MAP3K9 ACAP1 RPS19 BMF ABO EEF1D RAP2A BNIP2 VRK1 PSMB10 RAD50 ANTXR1 TBPL1 CDK20 CDC16 RAD17 LGALS3BP GADD45B EIF5A RAB3IL1 PSAT1 TENT4A
SESN2 ANGPT2 MGAT2 IL1R1 G3BP1 RPL39 DDX6 NNAT CPLX1 PALS1 NIPSNAP3B RANGAP1 CENPV JAK3 CD164 MED17 ABCA7 CALU PFAS NLK REPS2 ITGA3 ELOVL4 BMPR2 NBL1
MMD SCGB2A1 D2HGDH TWNK B4GALNT1 FYN MIR15B PSMB3 BCAT1 TPX2 KCNH6 NBR1 CPLX2 DMBT1 SOX13 GPAM MIR4315-2
